Gene list: chagas cardiomyopathy
Species: Homo sapiens
Database: Harmonizome dataset GAD Gene-Disease Associations
Description: a form of cardiomyopathy that develops as a result of Chagas disease, an infection with the protozoan parasite Trypanosoma Cruzi (Experimental Factor Ontology, EFO_0005529)
Set type: disease
Association: gene-disease associations curated from genetic association studies
Measurement: genetic association by data aggregation from genome-wide association and other genetic association studies

Genes (10):
- IL1B (interleukin 1 beta)
- TNF (tumor necrosis factor)
- HLA-A (major histocompatibility complex, class I, A)
- HLA-DRB1 (major histocompatibility complex, class II, DR beta 1)
- IL12B (interleukin 12B)
- HLA-C (major histocompatibility complex, class I, C)
- IL1RN (interleukin 1 receptor antagonist)
- IL1A (interleukin 1 alpha)
- HLA-B (major histocompatibility complex, class I, B)
- LTA (lymphotoxin alpha)
